nuclear type mitochondrial complex I deficiency 34
Rattus norvegicus, Rat Genome Database disease ontology annotations

A nuclear type mitochondrial complex I deficiency that has material basis in homozygous or compound heterozygous mutation in the NDUFAF8 gene on chromosome 17q25.3.

Identifier: DOID:0112091
Synonyms: MC1DN34
Parent terms: is a autosomal recessive disease; is a nuclear type mitochondrial complex I deficiency
Evidence codes: ISO sequence orthology

Genes annotated directly (1):
- Ndufaf8 (NADH:ubiquinone oxidoreductase complex assembly factor 8): ISO from OMIM; ISO from ClinVar PMID:25741868
